Signaling by MAPK mutants
Homo sapiens, Harmonizome dataset Reactome Pathways 2024

Link: https://reactome.org/PathwayBrowser/#/R-HSA-9652817
Set type: pathway
Association: protein-pathway associations from curated pathways
Measurement: association by literature curation

Genes (7):
- DUSP10 (dual specificity phosphatase 10)
- DUSP16 (dual specificity phosphatase 16)
- DUSP6 (dual specificity phosphatase 6)
- DUSP7 (dual specificity phosphatase 7)
- DUSP8 (dual specificity phosphatase 8)
- DUSP9 (dual specificity phosphatase 9)
- MAPK1 (mitogen-activated protein kinase 1)
